Transcription factor: FOXB1 (forkhead box B1)
Species: Homo sapiens
Database: ChEA3 tissue library, liver
Content: genes co-expressed with the factor in samples of this tissue

Co-expressed genes (300):
SRGAP2B, DAW1, TFAP2C, CLEC7A, TRIM45, LRTM1, ANKS1B, RP11-473P24.2, KAT7, PDGFA, FANK1, FFAR2, KLLN, BROX, CELF4, CD47, PPIAL4G, KRT27, RNF150, TRIM63, MINAR2, ZSWIM1, EEF1A1P31, ENOX1, CHIAP2,
DPPA4, AC008686.1, ABC7-42418200C9.1, XAGE2, BAG4, ACVR2A, GSTT4, OR9Q1, FABP5P3, PTCH2, FKBP9P1, RP11-113I24.1, MSI1, POU2F3, TTLL5, ZNF462, MIR9-1HG, CHST5, ZNF354B, NIFKP4, SPATA17, JPH2, ADPRH, PGBD4, RNY4P13,
SLC30A4, SLITRK6, PPIE, FAM76A, ST8SIA1, MSX1, SLC1A6, TTI2, PRELID3BP1, AC091493.1, CDH4, KRT40, TRAV7, CCBE1, OR2T10, CRB1, EMX2, RIN2, MICA, KB-1980E6.2, HNRNPA1P54, RP11-191A15.2, CTD-2509G16.1, GOLGA6L2, CDH19,
PTGES, TBR1, RP1-34L19.1, TMTC2, OR8B5P, METTL21C, CACNA2D3, KCNJ15, RPL36AP21, C5orf46, EFNA5, GPATCH2, PAX1, ITGB3BP, CPXM2, CHAT, MS4A2, LRRTM3, AC060834.2, AHNAK2, RPS15AP27, KRT223P, HIGD1AP5, UBL3, SEMA5A,
HNRNPA3P1, WNT5A, AICDA, ZNF578, LMO3, OR2T5, ELAVL3, CTD-2267D19.7, DSC3, EML2, OR7C1, AP3B2, RP11-293B20.2, DCD, HEPHL1, SDR9C7, RP11-963H1.1, CERCAM, CMKLR2, KCTD1, NME2P1, ZC3H12C, STXBP6, RIPPLY3, GRHL2,
RP13-672B3.5, AC087650.1, IRX2, ERCC6, CTD-2036J7.1, RP5-1155K23.4, RP11-438L7.3, BEAN1, CDON, RIC8B, NTF4, NANOGP8, DPP6, ASAP2, VGLL3, XYLT2, SUPT20HL1, RPL29P19, ITGB6, SNAI2, WDR43, EEF1A1P13, SRGAP2C, PRR15, C10orf67,
DSG3, EFR3B, CLUHP8, SLC27A6, CCR4, KRT6A, SAG, RP11-405F3.2, ANKRD31, PTGIR, A2ML1, RP11-240E2.2, OR2T35, ANXA8, TENT5B, HYAL4, KCNMB4, RP11-428P16.3, CTC-447K7.1, ZNF619P1, ANKFN1, FBXO48, COL17A1, PSMB11, SCUBE1,
PPM1N, RP4-682E18.1, GPR85, RP11-536C10.13, RP11-432I13.6, CCNB2P1, HNRNPLP1, NOD2, CCDC80, RPL21P126, RP11-106D4.3, RP5-964H19.2, FUT8, CLEC4A, COL5A1, RP1-102G20.2, SDC3, LAMA3, RP11-354K4.1, KCTD4, MTHFD2P1, CDSN, RPSAP71, RP1-139D8.6, NABP1,
SETP14, SMCO3, FCF1P6, NPAS3, CPEB1, CORO6, GPALPP1, YBX1P5, CCDC89, MNDA, RP11-807H22.6, SIRPD, NTF6G, NMD3, IRX2-DT, CLEC1A, KRT5, RIT1, SCRG1, OR6W1P, RP11-216N21.2, AC109815.2, CDH18, NCAM1, RPS3AP46,
RP1-66H9.1, FGF18, BNIPL, GOLGA2P2Y, THBS3, AC006509.7, OR7E18P, SLC2A1, RP4-673D20.6, XPO6P1, SERBP1P2, RP1-172B20.6, ACE3P, CTD-2007F2.1, OR4D7P, RAB9AP4, OSBPL10, ZNF860, DEFB106A, TRIM60P16, SPRR2G, BCL10, NDUFB4P3, UBE2Q2P10, OR5BD1P,
RP11-1072C15.7, XXBAC-BPG118E17.10, GS1-466O4.2, RP11-220H4.2, OR7G3, SLC25A51P2, L1TD1, NTAN1P3, GPR78, DRD5P1, RP11-412B14.2, CLIC4P3, RP11-761B3.1, RP11-449J3.3, FGFR3P5, NEU2, AC008265.2, CCNB3P1, P2RX2, RP11-340I6.4, KRT17P1, RARRES2P5, RAB12, RP11-347H15.3, RAP2B,
OFD1P18Y, RP1-81D8.6, RP11-114H7.2, OVCH2, NDUFA5P1, AKNAD1, SNRPEP8, TRAV39, ANXA8L1, CTB-83J4.3, GMFB, ASAP3, C1DP2, ADAMTS6, DSC1, HSPE1P11, TOMM20L, RP3-340H11.2, RP11-444B24.2, RP11-318I4.2, AC093716.1, CNN2P8, BUB3P1, KANK4, PKP1
